GO term: nucleosome array spacer activity
Species: Homo sapiens
Database: Gene Ontology annotations
Description: A histone octamer slider activity that spaces nucleosomes along chromosomal DNA. This activity is involved in assembling chromatin in uniform nucleosome arrays to regulate transcription by RNA polymerases I, II, and III, as well as DNA replication, recombination and repair.
Identifier: GO:0140750
Synonyms: nucleosome array spacing activity
Parent terms: is a histone octamer slider activity
Aspect: molecular function
Evidence codes: IBA biological aspect of ancestor; IDA direct assay

Genes annotated directly: enables, IBA (5):
- SMARCA1 (SNF2 related chromatin remodeling ATPase 1)
- SMARCA2 (SWI/SNF related BAF chromatin remodeling complex subunit ATPase 2)
- SMARCA4 (SWI/SNF related BAF chromatin remodeling complex subunit ATPase 4)
- SMARCA5 (SNF2 related chromatin remodeling ATPase 5)
- SMARCAD1 (SNF2 related chromatin remodeling ATPase with DExD box 1)

Complexes and other annotated entities (1):
- ACF chromatin remodeling complex: enables, IDA PMID:17099699
